Carcinoma of bladder
Homo sapiens, Enrichr library DisGeNET

Set type: genes associated with a disease
Resource: https://www.disgenet.org

Genes (1161):
MARCHF8, AADAC, AATBC, ABCB1, ABCB6, ABCC1, ABCC2, ABCC3, ABO, ACKR3, ACP3, ACTB, ADAM10, ADAM15, ADAM9, ADH1B, ADH1C, ADM, AGFG1, AGL, AGO1, AGO2, AGR2, AGT, AGTR1,
AGTR2, AHR, AKR1A1, AKR1C3, AKR1C4, AKT1, AKT2, AKT3, ALDH1A3, ALDH2, ALKBH1, ALKBH2, ALKBH3, ANIB1, ANXA1, AOC1, APAF1, APC, APEX1, APRT, AR, ARHGAP18, ARHGAP24, ARHGDIB, AS3MT,
ASS1, ATF3, ATG2B, ATM, ATN1, ATP7A, ATR, AURKA, AXL, AZIN2, BAD, BAMBI, BAX, BCAN, BCL2, BCL2A1, BCL2L1, BCL2L12, BCL2L14, BCLAF1, BDNF, BECN1, BGN, BHLHE22, BICDL3P,
BIRC5, BLCAP, BLM, BLZF1, BMI1, BRAF, BRCA1, BRD2, BRINP1, BRMS1, BSG, BTG2, CA9, CACNA1A, CADM1, CALCR, CALD1, CALR, CARD10, CARD16, CASC11, CASC2, CASP2, CASP3, CASP8,
CASP9, CAV1, CAV2, CBLIF, CCAR2, CCL2, CCL22, CCN3, CCNA1, CCNB1, CCNB2, CCND1, CCND3, CCNE1, CCNE2, CCNH, CCNJ, CCR2, CCR5, CD14, CD163, CD200, CD24, CD27, CD274,
CD40, CD40LG, CD44, CD46, CD47, CD59, CD80, CD82, CD86, CD99, CDC123, CDC20, CDH1, CDH16, CDH2, CDK1, CDK2, CDK4, CDK6, CDKAL1, CDKN1A, CDKN1B, CDKN1C, CDKN2A, CDKN2B,
CDKN2D, CDR1-AS, CEACAM1, CEACAM3, CEACAM5, CEACAM7, CENPU, CEP55, CERS2, CETN1, CETN3, CFLAR, CFTR, CHAF1A, CHD5, CHEK1, CHEK2, CHGA, CHPT1, CHRNA4, CIB1, CIB2, CIP2A, CISH, CKAP4,
CLDN4, CLIC3, CLK3, CLMB, CLPTM1L, CLU, CMA1, CMTM8, COL18A1, COL1A2, COL5A2, COMMD3-BMI1, COMT, COP1, CPQ, CREB1, CREB3L1, CRIPTO, CRYZ, CSF2, CSF3, CSTP1, CTCF, CTCFL, CTLA4,
CTNNB1, CTSC, CTSD, CTTN, CUL3, CWC27, CXCL10, CXCL12, CXCL13, CXCL5, CXCL8, CXCR2, CXCR4, CYP1A1, CYP1A2, CYP1B1, CYP2B6, CYP2C19, CYP2D6, CYP2E1, CYP3A4, DAB1, DAB2, DAB2IP, DAP,
DAPK1, DBN1, DCC, DCK, DCLK1, DCN, DDX20, DDX39A, DEFB4A, DEFB4B, DEK, DEPDC1, DFFA, DHDDS, DHRS9, DICER1, DKK3, DLG5, DLL4, DMTF1, DNAAF3, DNAH8, DNMT1, DNMT3A, DOC2A,
DROSHA, DUXAP10, DXS435E, E2F1, E2F3, E2F4, EBP, EDIL3, EDN1, EDNRA, EDNRB, EEF1B2P2, EEF1E1, EFNA1, EGF, EGFR, EGR1, EIF3A, EIF3B, EIF4G2, EIF5A2, ELAVL2, ELAVL3, ELK1, EOMES,
EPAS1, EPCAM, EPHA2, EPHA4, EPHB4, EPHX1, ERBB2, ERBB3, ERBB4, ERCC1, ERCC2, ERCC4, ERCC5, ERCC6, ERVW-1, ESCO1, ESM1, ESR1, ESR2, ETS1, ETS2, EZH2, F3, F7, F9,
FABP4, FANCA, FANCC, FANCL, FAS, FASLG, FBLN1, FBLN5, FBXW11, FBXW4, FERMT1, FEZ1, FGF1, FGF13, FGF2, FGF3, FGF4, FGF7, FGFR1, FGFR2, FGFR3, FGFR4, FGFRL1, FHIT, FLNA,
FMN1, FN1, FOS, FOSB, FOSL1, FOXA1, FOXM1, FOXO1, FOXO3, FOXO4, FOXQ1, FPR2, FSCN1, FSD1, FSD1L, FSIP1, FST, FUT1, FYN, FZD4, FZD8, GABPA, GADD45A, GADL1, GAS1,
GAS5, GATA3, GATA4, GCLC, GCLM, GDE1, GDF15, GEM, GEMIN2, GEMIN4, GGN, GH1, GJA1, GJB2, GLB1, GLI1, GLI2, GLIPR1, GLYAT, GNAS, GNB4, GNL3, GOLPH3, GORASP1, GPAA1,
GPNMB, GPR87, GPRC5A, GPX1, GRB2, GRN, GSEC, GSK3B, GSN, GSTA1, GSTK1, GSTM1, GSTM2, GSTO1, GSTO2, GSTP1, GSTT1, GSTZ1, GUSB, GZMB, H19, HAS1, HAS2, HBEGF, HDAC2,
HDAC4, HDAC8, HDAC9, HEPACAM, HERPUD1, HES1, HGF, HIC2, HIF1A, HIF1A-AS2, HIPK2, HLA-C, HLA-DOA, HLA-DPB1, HMGA1, HMGA2, HMGB1, HMGB3, HMGN5, HMOX1, HNF4A, HNRNPK, HOTAIR, HOXA1, HOXB13,
HOXB2, HOXB5, HOXC9, HPGDS, HPR, HPRT1, HPSE, HRAS, HSD3B1, HSD3B2, HSP90AA1, HSPA14, HSPA1A, HSPA1B, HSPA2, HSPA4, HSPB1, HSPB2, HSPB3, HSPD1, HTC2, HTRA1, HYAL1, IBSP, ID1,
ID4, IFN1@, IFNA1, IFNA13, IFNA17, IFNA2, IFNAR1, IFNAR2, IFNB1, IFNG, IFNL2, IGF1, IGF1R, IGF2, IGFBP3, IGFBP5, IGFBP7, IL10, IL10RA, IL15, IL17A, IL17B, IL17D, IL17F, IL1A,
IL1B, IL2, IL20, IL23A, IL24, IL27, IL3, IL4, IL4R, IL5, IL5RA, IL6, IL6R, ILK, IMP3, ING2, ING5, INPP4B, IQGAP1, IRAK1, ISG15, ISL1, ITGA3, ITGA5, ITK,
ITPR1, ITPR2, ITPR3, JARID2, JUN, JUNB, JUND, KAT2B, KAT5, KAT7, KDM1A, KDM3A, KDM5B, KDM6A, KDR, KHDRBS1, KIDINS220, KIF20B, KISS1, KLF4, KLF5, KLHL1, KLK13, KLK5, KMT2A,
KNG1, KPNA2, KRAS, KRT14, KRT18, KRT19, KRT20, KRT5, KRT7, KRT8, LAMC2, LARP6, LASP1, LCN1, LCN2, LCP1, LDHA, LETM1, LGALS1, LGALS3, LGALS7, LGALS7B, LIAS, LIAT1, LIG1,
LIG3, LIN28A, LIN28B, LIN9, LINC00312, LINC01194, LITAF, LMX1A, LOX, LOXL1, LOXL4, LPA, LPAR6, LRIG1, LRP6, LRPAP1, LTB, LTB4R2, LTBR, LY6K, LYPD4, LZTS1, LZTS2, MACROH2A1, MAD2L1,
MAGEA3, MAGEE1, MALAT1, MAP2K1, MAP2K7, MAP3K5, MAP3K7, MAP4, MAPK14, MAPK3, MAPK7, MAPK8, MAPKAPK2, MARCKSL1, MAS1, MAU2, MBD2, MCAT, MCL1, MCM5, MCM7, MCPH1, MCTS1, MDC1, MDC1-AS1,
MDK, MDM2, MDM4, MED15, MED19, MED30, MEG3, MET, METTL13, MFGE8, MGMT, MIB1, MIF, MIR100, MIR10B, MIR1180, MIR1236, MIR1244-1, MIR126, MIR133B, MIR137, MIR139, MIR140, MIR141, MIR142,
MIR143, MIR144, MIR145, MIR146A, MIR148A, MIR152, MIR155, MIR17, MIR182, MIR183, MIR186, MIR18A, MIR192, MIR193A, MIR195, MIR197, MIR199A1, MIR199A2, MIR19A, MIR200C, MIR203A, MIR204, MIR205, MIR20A, MIR21,
MIR210, MIR214, MIR221, MIR222, MIR224, MIR23B, MIR24-1, MIR27B, MIR29C, MIR301B, MIR30A, MIR323A, MIR34A, MIR363, MIR370, MIR373, MIR379, MIR409, MIR433, MIR449A, MIR451A, MIR452, MIR493, MIR497, MIR499A,
MIR505, MIR5195, MIR558, MIR574, MIR576, MIR582, MIR608, MIR663B, MIR708, MIR96, MIR99A, MKI67, MLH1, MLH3, MLRL, MLXIP, MMP1, MMP10, MMP11, MMP12, MMP13, MMP14, MMP2, MMP3, MMP7,
MMP9, MOS, MPG, MPO, MRC1, MRE11, MRPL28, MSH2, MSH6, MSI1, MSR1, MST1R, MT-CO1, MT-CO2, MT-CYB, MT1E, MT3, MTA2, MTHFR, MTOR, MTR, MTSS1, MTUS1, MUC1, MUC2,
MUC5B, MUC7, MXI1, MYC, MYCL, MYCN, MYDGF, MYLIP, MYLK, MYNN, NAIP, NAMPT, NAT1, NAT2, NBN, NCOA3, NCOR1, NDRG2, NDRG3, NECTIN4, NEDD4, NEK6, NELFE, NELL1, NELL2,
NF2, NFATC1, NFE2L2, NFKB1, NGFR, NHERF2, NID2, NKX6-2, NLRP2, NME1, NMU, NNMT, NOS1, NOS2, NOS3, NOTCH1, NOTCH2, NOX1, NPM1, NQO1, NR1H2, NR1I2, NR3C1, NR3C2, NRAS,
NRG1, NRP1, NSD3, NT5E, NTNG2, NTRK1, NUDT6, NUMA1, NUPR1, NXT1, ODC1, OGG1, OIP5, OMA1, OPCML, PAH, PAK1, PAK5, PAQR3, PARP1, PAX2, PAX5, PAX6, PBK, PBOV1,
PBRM1, PCAT1, PCDH17, PCDH8, PCNA, PDC, PDCD6, PDGFRA, PDGFRB, PDIA6, PDPN, PDRG1, PEAK1, PEMT, PENK, PGAM1, PHLPP2, PIGU, PIK3CA, PIK3CB, PIK3CD, PIK3CG, PIK3R1, PITX2, PIWIL2,
PLG, PLIN2, PLK1, PMF1, PMF1-BGLAP, PNP, PODN, POLB, POLD1, POLI, PON2, POSTN, POTEF, POU4F2, POU5F1, PPARA, PPARG, PPIG, PPM1A, PPM1B, PPM1D, PPP2R2A, PRC1, PRECSIT, PRKAA1,
PRKAA2, PRKAB1, PRKCA, PRKDC, PRRC2C, PRSS3, PRSS8, PRTN3, PSCA, PSEN1, PSG2, PSIP1, PTBP1, PTCH1, PTEN, PTGS1, PTGS2, PTK2, PTK2B, PTMA, PVT1, PXN, PYCARD, RAB25, RAB27A,
RAB27B, RAC1, RAD23B, RAD51, RAF1, RALA, RALBP1, RALGAPA2, RAPGEF3, RAPH1, RARB, RARRES1, RASA1, RASSF1, RASSF7, RB1, RBBP8, RBP1, RBX1, RECK, REG1A, RELA, RENBP, RET, RFC1,
RGS2, RGS4, RGS6, RHOBTB2, RHOC, RIMS2, RING1, RIT1, RMC1, RNF2, RNF8, RNH1, ROCK1, RPE65, RPS6KB1, RREB1, RRM2, RTKN, RTRAF, RUNX3, RXRA, S100A1, S100A11, S100A4, S100A6,
S100A7, S100A8, S100A9, S100B, SAGE1, SAI1, SARDH, SART3, SAT1, SATB1, SCAF11, SCD, SDC1, SDF4, SDHB, SDS, SELENOF, SEMA6A, SENP2, SERPINA13P, SERPINB5, SERPINE1, SETD6, SFN, SFRP1,
SFXN1, SGSM3, SH3BGRL3, SHBG, SHH, SIRT7, SKP2, SLC11A1, SLC12A9, SLC14A1, SLC16A1, SLC16A10, SLC16A3, SLC16A4, SLC19A1, SLC22A3, SLC26A1, SLC26A6, SLC26A8, SLC2A1, SLC2A14, SLC2A3, SLC31A1, SLC35A2, SLC38A1,
SLC38A3, SLC38A6, SLC39A11, SLC39A2, SLC6A2, SLC7A11, SLCO6A1, SMAD2, SMAD4, SMYD3, SNAI1, SNAP25, SNRNP70, SOCS1, SOCS7, SOD2, SOX10, SOX11, SOX2, SOX4, SOX9, SPAG9, SPARC, SPDEF, SPINK1,
SPINT1, SRA1, SREBF2, SRM, SSRP1, ST14, ST3GAL1, ST6GAL1, ST6GALNAC1, STAG2, STAT1, STAT3, STK11, STMN1, STS, SUB1, SUFU, SULT1A1, SUZ12, SYCE1L, SYN3, SYT1, TACC3, TAFAZZIN, TAGLN2,
TBC1D9, TBL1XR1, TBL2, TBP, TBPL1, TBX2, TBX3, TBX5, TCF21, TCHP, TEAD1, TERF2, TERT, TEX19, TFPI, TFPI2, TFRC, TGFA, TGFB1, TGFB2, TGFBR1, TGM2, THBD, THM, TIMM8A,
TIMP1, TIMP2, TIMP3, TLNRD1, TLR3, TLR4, TLR9, TLX3, TMEFF2, TMEM129, TNC, TNF, TNFRSF10A, TNFRSF10B, TNFRSF11B, TNFSF10, TNFSF4, TNKS, TOP1, TOP2A, TOP3A, TP53, TP53INP2, TP63, TP73,
TPX2, TRAF6, TRIM24, TRIM27, TRIM29, TRIO, TRPM7, TRPM8, TRPV1, TRPV2, TSC1, TTK, TTN, TUG1, TWIST1, TWSG1, TXNIP, TYMP, TYMS, UBC, UBE2N, UBIAD1, UCA1, UCN, UGT1A,
UGT1A10, UGT1A7, UGT1A8, UGT2B7, UHRF1, UMPS, UNC5A, UNC5B, UNC5C, UPK1B, UPK2, URGCP, USP22, USP28, UTS2R, UVRAG, VAX1, VCAN, VDR, VEGFA, VEGFC, VEGFD, VGF, VHL, VIM,
WASF3, WDR5, WDTC1, WIF1, WLS, WNK1, WNT16, WNT5A, WNT6, WNT7B, WWOX, XAF1, XIAP, XIST, XPC, XRCC1, XRCC2, XRCC3, XRCC4, XRCC5, XRCC6, XYLT2, YAP1, YBX1, YY1AP1,
ZBTB7A, ZEB1, ZEB1-AS1, ZEB2, ZEB2-AS1, ZMYND10, ZNF154, ZNF165, ZNF189, ZNF224, ZNF35
